Pfam Domains 2019
Organism: Caenorhabditis elegans
Source: WormEnrichr
Each entry lists genes whose proteins contain a domain or belong to a family.

## ABC tran
Genes: pgp-3, wht-3, pgp-1, ced-7, wht-1

## Abhydrolase 1
Genes: abhd-5.1, abhd-3.2, ceeh-1, ceeh-2, lid-1, abhd-5.2

## Bromodomain
Genes: bet-1, lex-1, cbp-1, nurf-1, lin-49, taf-1

## CH
Genes: unc-53, vav-1, anc-1, pat-6, dys-1

## Chromo
Genes: cec-3, cec-4, cec-1, chd-3, let-418

## Cullin Nedd8
Genes: cul-1, cul-3, cul-2, cul-5, cul-4, cul-6

## DSPc
Genes: cdc-14, lip-1, pir-1, vhp-1, cel-1

## DUF1943
Genes: vit-1, vit-2, vit-3, vit-4, vit-5, vit-6

## DUF21
Genes: cnnm-5, cnnm-4, cnnm-1, cnnm-3, cnnm-2

## DnaJ
Genes: dnj-2, dnj-5, dnj-1, dnj-10, dnj-20

## EF-hand 7
Genes: cal-1, tnc-2, cmd-1, cnb-1, ncs-1, ncs-2

## EF-hand 8
Genes: micu-1, mlc-4, mlc-5, rsef-1, mlc-3, ncs-2

## EGF CA
Genes: nas-39, mup-4, mua-3, fbl-1, lin-12

## FA desaturase
Genes: fat-4, fat-3, fat-2, fat-1, ttm-5

## GTP EFTU
Genes: eef-2, nst-1, eef-1A.2, eef-1A.1, gfm-1, cgp-1

## GTP EFTU D2
Genes: eef-2, eef-1A.2, eef-1A.1, gfm-1, cgp-1

## HA2
Genes: ddx-15, mog-4, rha-2, rha-1, mog-1, ddx-35, mog-5

## HMG box
Genes: hmg-1.2, egl-13, hmg-4, sox-2, pop-1, sem-2, hmg-3

## HNOB
Genes: gcy-31, gcy-33, gcy-32, gcy-35, gcy-34, gcy-37, gcy-36

## IF4E
Genes: ife-5, ife-4, ife-3, ife-2, ife-1

## Ig 2
Genes: unc-5, ver-1, syg-1, unc-52, rig-6

## JmjC
Genes: rbr-2, psr-1, jmjd-2, jmjd-3.1, jmjd-1.2

## KH 1
Genes: mask-1, mxt-1, asd-2, akap-1, gld-1

## Kinesin
Genes: klp-3, unc-116, klp-20, unc-104, osm-3, vab-8

## LSM
Genes: snr-1, snr-2, snr-3, snr-4, snr-5, snr-6, snr-7, lsm-4

## LTD
Genes: lmn-1, ifa-4, ifd-1, ifa-3, ifb-1

## Laminin EGF
Genes: epi-1, lam-2, unc-6, ced-1, atrn-1, unc-52

## Laminin G 2
Genes: epi-1, hmr-1, unc-52, cdh-3, cdh-4

## Lectin C
Genes: clec-162, clec-161, clec-160, clec-88, clec-87, clec-180, irg-7, clec-91

## Linker histone
Genes: hil-1, hil-2, his-24, hil-5, hil-6, hil-3, hil-4

## MATH
Genes: bath-45, bath-43, bath-39, bath-38, bath-15, bath-36, bath-47, math-33

## Myosin head
Genes: myo-3, unc-54, hum-6, myo-1, myo-2

## Myotub-related
Genes: mtm-9, mtm-6, mtm-5, mtm-3, mtm-1

## OB NTP bind
Genes: ddx-15, mog-4, rha-2, rha-1, mog-1, ddx-35, mog-5

## PDEase I
Genes: pde-6, pde-5, pde-2, pde-1, pde-4, pde-3

## PHD
Genes: dpff-1, rbr-2, nurf-1, chd-3, set-9, let-418, lin-59, set-26

## PID
Genes: feh-1, shc-1, ced-6, dyc-1, num-1, lin-10

## Peptidase C1
Genes: cpr-6, cpr-5, cpr-4, cpr-3, cpr-1

## Peptidase S8
Genes: egl-3, bli-4, kpc-1, aex-5, tpp-2

## Proteasome A N
Genes: pas-4, pas-5, pas-6, pas-7, pas-1, pas-2, pas-3

